Organism: Homo sapiens
Source: ChEA3 tissue library, colon
Content: genes co-expressed with the factor in samples of this tissue

Co-expressed genes (300):
FAM231C PRAMEF30P TRIM60P3Y CTD-2583A14.1 RP11-11A5.1 RP5-966M1.4 PRSS46P RAB28P4 SLC15A5 DDX6P2 RP11-179H18.8 ADAM7 RP11-38O14.5 SRP72P1 USP9YP4 RP11-163G10.4 RP11-449J3.3 XXBAC-BPG299F13.16 PRY C1GALT1P2 TAAR2 RNF10P1 AC016561.1 RP11-223J15.2 RBMY2GP
BRS3 MED15P7 SSU72L6 BNIP3P41 GVINP2 VN1R66P RP11-80F22.8 VN1R7P RP11-463H24.1 ZNF705G HNRNPFP1 OPRPN OR4C16 MESTP4 CNN2P8 SPAG11B SALL4P7 CHORDC2P SLC35G3 RP11-506K19.2 BCRP9 NDUFB4P11 NTAN1P3 RP11-436P7.2 XKRYP3
AC124944.4 AC105443.2 AC079448.1 OR11K2P AC009965.1 OR5AP2 OR51V1 OR7H1P RP11-186O14.7 ADAM18 OR11H2 RP11-69H14.9 VDAC2P4 RP11-206P5.1 KRTAP9-3 SIGLEC27P RP11-760D2.4 LARP1BP3 XKRY OTOR RBMY1A3P RPL22P5 ATF1P1 OR2A25 OR10X1
OR2Z1 RP11-101E5.2 RP1-212G6.4 RP11-1082I11.2 OR52R1 KATNBL1P3 RP11-325K19.2 AGGF1P6 LACTBL1 FAM197Y6 RBPJP7 CDY10P TRBV16 AC005609.2 AC090283.3 FRG2LP PHKG1P2 TBC1D29P RP11-16O13.1 APOL5 RP11-416K24.1 CLRN2 VN2R19P ZAN CTC-429C10.7
ADAM2 RP11-467I20.5 LINC00265-3P RP3-416J7.1 RP11-503I22.2 OR1A1 GALNTL5 RP11-654F3.1 OR6K2 HMGB3P13 RP11-548K12.13 TRAV9-1 MGAT4EP OR5H3P RP11-144M17.1 CTD-2517O10.5 RP13-977E11.1 OR52B1P CTD-3020H12.3 NLRP4 METTL21C CCNQP1 OR10W1 VTA1P1 RPL23AP93
BPIFB4 MYCLP1 CYP2AB1P RP11-419L9.1 OR1M1 GOLGA2P9 OR6C70 ODF1 PRPF38AP2 ELOCP17 RP11-863N1.4 CDY14P CDY23P CTA-246H3.8 RP11-159H20.3 ASNSP6 CCDC197 CARS1P1 XKRYP7 SUN5 RP11-15D14.1 TBC1D3P5 OR4S1 ACTL7B GOLGA8F
RP11-701B6.1 OR5D15P SLC5A4P1 PIWIL3 LINC02914 GPHB5 RP11-230C9.1 RP11-408E5.4 RP11-528A10.1 SLC66A2P1 RNASEH1P1 PHKBP1 ELMO2P1 RP11-643G16.3 KNOP1P5 C10orf120 FAM197Y3 RAC1P1 AC005794.1 PCBP2P3 AC009474.1 PTP4A1P7 ZSCAN1 TUBB4BP7 RP1-127L4.10
RP11-810H18.1 OFD1P8Y MMP26 OR8H1 POTEC NIP7P1 IQCF4P TPTE RP11-983C2.1 RP11-486M3.2 OR4D1 PA2G4P2 MTND5P35 MTND5P31 VTI1BP3 RP11-468N14.11 OR5M12P RP11-474C8.3 RP3-509L4.3 RP11-267N12.2 RP5-930J4.5 RP11-731C17.1 RAB28P2 DNM1P46 TRIM64C
HNRNPDP2 CTC-441N14.4 GDPD4 RP11-335E14.1 MRPL57P1 SPTA1 CTBP2P2 NUDT19P5 MTND4LP31 YTHDF2P1 RABEPKP1 RP11-744O11.2 RP13-34L8.7 RP11-690C23.4 RP11-407P18.1 ANO3 RP11-350G8.4 CTC-512J14.5 ST13P21 LLPHP1 OR51F1 FBXL21P ZNF90P2 OR5M8 GAPDHP26
RP11-15P13.1 ELOCP10 ELOCP34 RTP1 OR4D9 TAS2R2 RP11-84O12.2 MBD3L5 CCDC83 OR10D5P RP11-557F20.2 MTND5P7 VN1R10P ESR1 OBSCN-AS1 RP11-266L9.6 DEFB103B RNF212B RP1-276J11.3 RP11-78E6.1 SDR9C7 PXT1 Z95704.3 PPP1R26P2 ZNF847P
OR5AC2 MYO16 PTPRT RPSAP24 SLC25A1P4 USP6 TNR BTBD7P2 AC087163.3 Z84721.4 LINC03041 ZP4 RP11-399D15.1 AC093698.4 UBE2V1P4 FAM197Y8 RAD23BP2 ZNF736P6Y PPIAL4G FAM197Y2 ELSPBP1 SH2D4B MMP27 RP11-175I17.6 TMEM233
ZNRF4 XPO6P1 RP11-613F22.7 VN1R69P RP5-947P14.2 RP11-326A13.3 RP11-536C10.26 SLC9C2 AMHR2 CTD-2343P13.1 PRSS38 GOLGA8G AC007742.3 ELOCP26 AC008072.1 ACTR3BP1 TRIM53AP ZNF471 CLUHP8 RP11-529J17.5 OR1X1P NF1P2 RP11-68D16.1 SRCIN1 RP1-13D10.5

Transcription factor: ZNF705D (zinc finger protein 705D)
